transport vesicle
Homo sapiens, Harmonizome dataset COMPARTMENTS Text-mining Protein Localization Evidence Scores

Any of the vesicles of the constitutive secretory pathway, which carry cargo from the endoplasmic reticulum to the Golgi, between Golgi cisternae, or to destinations within or outside the cell. (Gene Ontology, GO_0030133)

Set type: cellular component
Association: protein-cellular component associations from automated text-mining of biomedical literature
Measurement: association by text-mining

Genes (565):
NSF, EXOC3, SEC13, MYO1G, ARHGAP45, CHGA, SEC24B, RAB3A, EXOC6, SLC18A2, EXOC7, RAB3D, EXOC2, ARF1, CHGB, NPS, INS, AKAP13, EXOC5, RAB1A, DNAJC5, SNAP23, HDC, RAB1B, CPE,
CGB3, CGB8, SYT1, NAPA, SCG2, KRT38, CYTH1, CGB5, CGB7, VAMP2, SAR1A, ARF3, RAP2B, MYO5A, VAPA, GAST, HLA-A, SYT4, PTPN9, STX5, RPH3A, POMC, VAMP3, STXBP1, STX4,
DBH, GOLPH3, STX1A, SEC24C, PENK, RCAN1, NPY, CDKN2A, SLC18A3, CTSL, USO1, UNC13B, RAB27A, SEC24A, MYO5C, KRT37, RAB3C, MIA3, FURIN, CSN1S1, STX6, DNAH8, RAB3B, STX3, SCFD1,
RAB27B, BET1, RNPEP, CR1, RALA, VAMP4, SYT3, VAMP8, SLC30A2, TGOLN2, SYP, BSN, PGRMC1, SEC23A, VAMP7, SYT10, SST, TG, REM1, EXOC8, SEC16A, AQP6, HLA-C, BICDL1, RAB8A,
TMED10, NGF, ALB, KRT36, VAMP1, GOSR2, CPD, SCIN, SEC31A, CABP7, ALPG, ALPL, ALPP, CEACAM8, PRAF2, SAR1B, SCAMP2, CTSB, M6PR, YKT6, PCSK1N, FMN1, TF, SGTA, RAB2A,
ARF4, GOSR1, LMAN1, RABEP1, ADORA3, VGF, ITGAM, NPPA, ARHGAP23, COPE, ZNF787, DNAJC5B, MGAM, ACP3, RAB11B, VTI1B, SYCN, ARHGAP20, LTF, SERPINB1, EXOC4, CD63, SYT14, VPS53, ARHGAP25,
HSPA8, ARHGAP12, ANXA1, ARHGAP19, KLRC3, GNRH1, PAM, UGT2B17, CALN1, PRKD1, PRL, SNX19, CNIH4, OSBP, SYT2, PDYN, CALCA, SRGN, USE1, KLHL12, EXOC3L1, MIA2, UNC13A, RAB43, ANXA4,
ARHGAP22, DECR1, CALM3, CALM1, CALM2, MCFD2, FAM8A1, SYTL4, CTSD, ARHGAP9, DENND4C, RABAC1, VPS54, STX16, VNN2, VPS39, CDC42, HAL, PLIN3, SCAMP1, ALPK1, SLC18A1, DDHD1, CTSV, TFRC,
STX10, RAC2, AMPH, SRGAP1, ATP12A, ATP4A, CAV1, TRH, SEC22C, RAB26, NRSN2, PCLO, EXOC3L2, MLPH, ARHGAP6, PRTN3, BCAP29, PLD1, IAPP, MLF2, SEC24D, ARHGAP26, GMIP, ARHGAP1, AQP1,
SYNGR2, ECE2, AVL9, AVP, CORO7, PCSK6, SYT7, SCAMP4, EHD1, SEC22A, ANKRD27, RAB40B, LAMP1, CST3, FPR2, DNM1L, COG4, MPO, RAB5A, CHN1, PCSK1, CPLX1, PCSK2, ST8SIA5, ARHGAP27,
ABCA7, MARCKS, BCAP31, ANXA2, AP1G1, RER1, AZU1, PIGR, SRGAP3, APP, STX2, GPR32, RAB11A, AHRR, STX7, SYNRG, ARFRP1, SYT9, ARHGAP15, GHRH, ANXA7, VPS18, ARHGAP24, REN, SLC2A11,
ARHGAP17, OTOG, SLC39A3, CIDEB, IGLV1-50, AP1M1, HBA1, GRIP1, ARHGAP5, GIGYF2, BTN1A1, GCG, SV2B, HBA2, ATP7A, PLAT, DNM3, VANGL2, SERPINA4, RHOU, COLEC10, AP1M2, GAL, HCRTR2, KIF1A,
CAV2, SLC30A8, EXOC1, ETF1, SNAP25, LAMP2, IL2RG, SEC23IP, SEC31B, RAB28, SV2A, ANXA11, CAPS2, KIF21B, RIMS1, MICAL3, NUCB1, ARHGAP4, MPPE1, SYPL1, KDELR1, RAB21, RGS1, SEC61A1, LMAN2,
DCTN1, HTT, CCZ1, CCZ1B, CTSS, PHLDB2, NKD2, BDNF, TPO, PIK3R1, EEA1, SLC17A7, RAB10, GSTA2, RNF25, PIK3R2, LEP, PI4K2A, SRC, MYRIP, SEC16B, IGF2R, MYO6, EHD2, MAL,
GAP43, KIF5B, RAB18, SLC30A4, ATP7B, MAFG, CLINT1, TH, ARHGAP18, GPS1, PLEK, DNAH3, STX18, CSNK2A1, AP1B1, MTMR4, SYS1, TRIP11, TRIM3, ARHGAP10, SLC17A9, SCG3, CDK20, GSTA3, CCDC88C,
GSTA4, MIDN, A2M, AQP12A, AHNAK, GSTA1, EXOC6B, APLNR, GOLIM4, RPS6KA3, HGS, FTL, PGAP1, STARD8, FTH1, TFF2, RCAN2, NTS, RAPGEF4, GOLGA4, CHN2, MUC5B, GNB5, APOE, CAV3,
DLG5, GOLGA3, CABIN1, SVIP, APOB, AGBL4, LALBA, PTPN3, CPA6, CTSC, CANX, PIK3C3, EDEM1, CD79A, CTSZ, ERGIC2, NKD1, PFN1, PIK3R4, HSPA4, DNAJC6, CPNE1, RALB, ARF6, RIMS3,
CLEC12A, SLC30A3, MON2, ADGRV1, GHRL, SYT12, ANKLE1, TNF, CLCN3, CRH, GCA, ANXA13, ALG12, ERC1, NBR1, CYP46A1, TFG, GRSF1, RIC3, RHOQ, SYNJ2, TRAPPC2, MARCHF8, PRND, EEF1B2,
NUP107, BST1, ARHGAP21, RUVBL1, CSNK1D, TRAPPC9, B3GALT4, CSTA, ST8SIA6, RACGAP1, SEH1L, NUP85, KRT32, SCNN1G, GOLGA2, ARL6IP5, KRT35, KIF13A, PREB, TRAC, MYOF, GSTM1, RGS19, CCDC88A, SIGLEC7,
MIER1, CLASP1, PRB3, AP2B1, IQGAP1, UTY, AP1AR, ADORA2B, MAFF, SATB2, YJU2B, GCM2, MARCKSL1, TSPAN7, ATOX1, GLIS2, UNC93B1, ST8SIA4, CLASP2, ULBP2, PIKFYVE, KRT75, STXBP3, BOLL, RUVBL2,
SREBF2, BCL2A1, MAF, YWHAB, ACE, KRT31, METTL13, CTSH, ASPSCR1, SLC2A8, RASD1, SQSTM1, PPAN, SCAP, CD207, PLCB1, MBL2, F5, SLC2A12, TECR, NOX5, GADD45A, GSAP, ILF3, HLA-DQB1,
MAFB, INSIG1, C19orf48P, RPS13, SREBF1, ITGA2, SPINT1, PTGDR, HAS1, RAP1A, KRT83, NDN, STARD13, REST, HLA-DRB1, CAT, OSGEP, ALPI, HPD, MYH2, RAPSN, GGA3, HLA-B, DDIT3, PAX8,
GCDH, SHANK3, CD80, CUL3, TARP, FYB1, KCNC1, SLPI, IL2, FIG4, SRRM1, C4A, FCGRT, SORL1, KCNJ3
